Gene set: alar plate of p2 (alar thalamus)
Species: Mus musculus (genes given as human orthologs)
Database: Harmonizome dataset Allen Brain Atlas Adult Mouse Brain Tissue Gene Expression Profiles
Set type: tissue
Association: gene-tissue associations by differential expression of gene across tissues
Measurement: gene expression by in situ hybridization

High expression (188):
GJC1, IFNB1, ADARB2, SYT9, RAMP3, EXTL3, ABHD12B, SLC35E2B, IRAG1, EML3, MB21D2, PTPN4, TMEM131, PRKCD, ERO1B, PLEKHG1, SOCS6, FRYL, SH3D19, LEF1, LRTM2, TTC19, GPR12, TLN2, TAFA4,
NSMF, FLNB, FHDC1, DDAH1, GABRA4, ADARB1, PTPN3, RAB37, NUP37, CCDC136, PEAK1, SPTLC2, NTNG1, MYO5A, LHFPL6, GABBR2, KCNC2, GSS, MCU, XYLT2, SECISBP2L, GPR151, LAMC3, TNNT1, ZMAT4,
SAMD5, SHISAL1, ADAMTS19, GDPD5, VANGL1, BOK, MRPS28, RGS16, CRYBG1, AMOTL1, IYD, GDF11, AGFG1, RORA, CACNA1C, ANAPC7, ADGRA1, PDP1, ZNF804A, PPP4R4, KDM3B, CLMN, AFAP1, SLITRK6, RASL11A,
CRYBB3, CHRNA4, PDZD8, EML1, EPHA1, UROS, VWA3B, RAB3C, CEND1, OSBPL5, SHC1, INPP4B, CNTN4, CACNB2, TLCD4, SLC25A37, HRH3, NT5DC3, RHOU, PAXX, CTNNBIP1, GRM1, ANKRD34C, FAM110B, LRRTM1,
LAMP2, PPP2R5D, ESYT2, MYO5C, AVPI1, IFT57, SLC29A1, GRID2IP, IAH1, ARL3, TSPAN14, RHOB, GPC1, RAB4A, NEK1, TCF7L2, ADGRF5, SHC3, F2R, KCNJ12, GBE1, GALNT17, PSTPIP1, ADAMTS15, BOD1L1,
PLCB4, THEMIS, GLIPR2, OLR1, L1CAM, CLVS2, SCUBE2, ZDHHC22, NIN, PRKCH, NRIP3, IGF1R, GGT7, PMVK, SNX29, CCDC134, FRAS1, GPR4, ELMO1, GLRX2, BMERB1, IL9R, CREG1, SLITRK3, GABRB2,
OGFRL1, PPARD, GTF2IRD1, GABRD, INPP5A, VAV2, CHRNB2, AKR1E2, CACNA1G, OPN3, LYPD6, REV1, MYO1B, OGG1, PRKCQ, SNX31, SEPTIN10, ATXN1, RRP9, LAMA5, ZFAND6, CTNND1, HDAC9, CTNNB1, PLGRKT,
FAM20C, ITM2B, CAMK1D, FAR2, RBFOX1, SLC11A1, TEKT5, MRGBP, PHKA2, SASH1, UNC5C, C11orf87, RIMS3

Low expression (92):
- DET1 (DET1 partner of COP1 E3 ubiquitin ligase)
- ITIH1 (inter-alpha-trypsin inhibitor heavy chain 1)
- RBMX2 (RNA binding motif protein X-linked 2)
- MCEMP1 (mast cell expressed membrane protein 1)
- PGR (progesterone receptor)
- GRXCR2 (glutaredoxin and cysteine rich domain containing 2)
- PKD1L3 (polycystin 1 like 3, transient receptor potential channel interacting)
- BEST2 (bestrophin 2)
- CCL1 (C-C motif chemokine ligand 1)
- PLD1 (phospholipase D1)
- GPR87 (G protein-coupled receptor 87)
- APLF (aprataxin and PNKP like factor)
- SAMD3 (sterile alpha motif domain containing 3)
- SLC17A4 (solute carrier family 17 member 4)
- CAMP (cathelicidin antimicrobial peptide)
- LYZL4 (lysozyme like 4)
- EPB41L1 (erythrocyte membrane protein band 4.1 like 1)
- HCRTR2 (hypocretin receptor 2)
- PKHD1 (PKHD1 ciliary IPT domain containing fibrocystin/polyductin)
- CYTIP (cytohesin 1 interacting protein)
- ENGASE (endo-beta-N-acetylglucosaminidase)
- PTPRU (protein tyrosine phosphatase receptor type U)
- CPA1 (carboxypeptidase A1)
- IL2RG (interleukin 2 receptor subunit gamma)
- TRIQK (triple QxxK/R motif containing)
- DMBX1 (diencephalon/mesencephalon homeobox 1)
- TNFRSF11B (TNF receptor superfamily member 11b)
- TMBIM4 (transmembrane BAX inhibitor motif containing 4)
- MMP19 (matrix metallopeptidase 19)
- SEMA3A (semaphorin 3A)
- MTBP (MDM2 binding protein)
- GIPC2 (GIPC PDZ domain containing family member 2)
- CHRNB1 (cholinergic receptor nicotinic beta 1 subunit)
- FGF4 (fibroblast growth factor 4)
- ALDH1L2 (aldehyde dehydrogenase 1 family member L2)
- SRGAP3 (SLIT-ROBO Rho GTPase activating protein 3)
- RYK (receptor like tyrosine kinase)
- BBS10 (Bardet-Biedl syndrome 10)
- AKR1C3 (aldo-keto reductase family 1 member C3)
- STKLD1 (serine/threonine kinase like domain containing 1)
- SLC5A11 (solute carrier family 5 member 11)
- GBA1 (glucosylceramidase beta 1)
- CABYR (calcium binding tyrosine phosphorylation regulated)
- COL6A1 (collagen type VI alpha 1 chain)
- EGLN3 (egl-9 family hypoxia inducible factor 3)
- ARHGAP5 (Rho GTPase activating protein 5)
- ZNF362 (zinc finger protein 362)
- SLC14A2 (solute carrier family 14 member 2)
- SERPINI1 (serpin family I member 1)
- PAX9 (paired box 9)
- CCR6 (C-C motif chemokine receptor 6)
- PARM1 (prostate androgen-regulated mucin-like protein 1)
- ASB2 (ankyrin repeat and SOCS box containing 2)
- AP4E1 (adaptor related protein complex 4 subunit epsilon 1)
- SSBP2 (single stranded DNA binding protein 2)
- GPR85 (G protein-coupled receptor 85)
- MED9 (mediator complex subunit 9)
- MAPK12 (mitogen-activated protein kinase 12)
- COQ4 (coenzyme Q4)
- SLC2A9 (solute carrier family 2 member 9)
- MTHFD2 (methylenetetrahydrofolate dehydrogenase (NADP+ dependent) 2, methenyltetrahydrofolate cyclohydrolase)
- MKRN1 (makorin ring finger protein 1)
- SPMIP9 (sperm microtubule inner protein 9)
- OTX1 (orthodenticle homeobox 1)
- LIPH (lipase H)
- RORC (RAR related orphan receptor C)
- PAX7 (paired box 7)
- PCDHB14 (protocadherin beta 14)
- FIGNL1 (fidgetin like 1)
- PLXNA3 (plexin A3)
- GARIN5A (golgi associated RAB2 interactor 5A)
- RHCG (Rh family C glycoprotein)
- SFRP1 (secreted frizzled related protein 1)
- ABCC6 (ATP binding cassette subfamily C member 6)
- HORMAD2 (HORMA domain containing 2)
- UBL4A (ubiquitin like 4A)
- LAS1L (LAS1 like ribosome biogenesis factor)
- PABPC4 (poly(A) binding protein cytoplasmic 4)
- EPX (eosinophil peroxidase)
- ACTL7B (actin like 7B)
- ALKBH4 (alkB homolog 4, lysine demethylase)
- DEF6 (DEF6 guanine nucleotide exchange factor)
- STK40 (serine/threonine kinase 40)
- FGF19 (fibroblast growth factor 19)
- CACNG1 (calcium voltage-gated channel auxiliary subunit gamma 1)
- AURKC (aurora kinase C)
- ABCB7 (ATP binding cassette subfamily B member 7)
- ASB5 (ankyrin repeat and SOCS box containing 5)
- MARCHF1 (membrane associated ring-CH-type finger 1)
- ICAM1 (intercellular adhesion molecule 1)
- SLC22A1 (solute carrier family 22 member 1)
- CYP39A1 (cytochrome P450 family 39 subfamily A member 1)
